# lens induction in camera-type eye

Organism: Mus musculus
Source: Gene Ontology annotations
Aspect: biological process
Evidence codes: IGI genetic interaction; IMP mutant phenotype

Signaling at short range between the head ectoderm and the optic vesicle that results in the head ectoderm forming a lens.

Genes annotated directly (7):
- Bmp4 (bone morphogenetic protein 4): acts upstream of or within, IMP PMID:9851982
- Hipk1 (homeodomain interacting protein kinase 1): involved in, IMP PMID:20579985
- Hipk2 (homeodomain interacting protein kinase 2): involved in, IMP PMID:20579985
- Pou2f1 (POU domain, class 2, transcription factor 1): acts upstream of or within, IGI with Sox2 PMID:17140559
- Six3 (sine oculis-related homeobox 3): acts upstream of or within, IMP PMID:17066077
- Sox2 (SRY (sex determining region Y)-box 2): acts upstream of or within, IGI with Pou2f1 PMID:17140559
- Tfap2a (transcription factor AP-2, alpha): acts upstream of or within, IMP PMID:10571739

Identifier: GO:0060235
Parent terms: is a developmental induction; part of lens morphogenesis in camera-type eye
